Organism: Homo sapiens
Source: Harmonizome dataset ENCODE Histone Modification Site Profiles
Set type: histone modification site profile
Association: gene-histone modification site profile associations by modification of histone near gene in cell line
Measurement: histone DNA-binding by ChIP-seq

Genes (2163):
CCKAR, C5orf15, INSYN1, ANKRD16, ANKRD44, MIR646HG, ARMCX5-GPRASP2, AAR2, CA12, ATRX, BIRC2, ALDOA, ATG14, ABLIM2, AP5M1, CDC37L1, CATSPERD, ADA, ADIPOR1, CEP162, CDC27, ARMH1, AMOT, ODAD3, CEP350,
CCNT2, ACAT1, ACTR10, BANK1, ABCA9, ADAM12, ARL4D, CFAP52, CAB39L, ACIN1, CCBE1, CFAP46, AHDC1, MTRES1, CAMK4, CARD10, C11orf65, ANP32B, CACHD1, BAZ1B, ADCY2, AK7, BRAF, ANKRD53, AK9,
CAHM, AP5S1, B3GAT3, C2CD4A, ABHD17C, ALDH1L2, BCAS2, CCSER2, CCDC90B, C3, BRSK1, ANAPC11, ATG3, C5orf24, CD47, ARIH2, CCT6A3P, CCT8, XTBD1, ALKBH2, DGLUCY, ANO3, CCNA2, BBS5, ACP2,
ADAMTS12, ATXN7L3, ADAMTS14, CDC14A, C1orf54, POLR1G, CDKN1B, CEMP1, AP2B1, CDK2, C6orf120, CFAP57, CFAP77, CEMIP, BAX, BOLA3-DT, AFAP1, C12orf43, ACBD7, CANX, ARPIN, ARL4C, CDC123, B4GALT4, CCDC163,
A4GALT, ABHD1, ASPSCR1, ATP6V1E1, BMP6, AAMP, APOL1, ARHGAP23, ATP8B1, CDV3, ATMIN, GPRASP3, ARHGAP40, CCDC124, CDH11, CEP85, CCT7, ACLY, CFAP97D1, ABCG2, AHSA1, C2CD2L, CIMIP2C, CACNA1S, LY6S-AS1,
BPGM, ADAMTS1, ADORA2B, LINC02693, CACNA2D3, CDC73, BSCL2, ALKBH6, CENPT, CCDC184, HDHD5-AS1, POPDC1-AS1, AFMID, C3orf70, CAP2, CFD, ADD3, BBS1, CAMKK1, AGL, ASCC3, CCDC144CP, BBS12, ARHGEF3, BCAS4,
ACOX2, RLIG1, CCNB1, ARVCF, MIX23, AGFG2, CALM1, AMFR, BLOC1S3, ARHGAP10, ATP5PB, CLBA1, ARL5A, ADAM19, C1QL3, CATSPERE, SGF29, CDCP2, ARHGEF37, CDC20, ARL4A, C12orf75, CCDC140, ABCC5, C14orf132,
BAIAP2L1, ADAM9, BACH2, CCDC134, BARHL2, ANK2, CCDC102A, HPF1, CENPF, CASP4, CALB1, AP4S1, ATP8A1, TMEM250, CEP70, ASAP1, B3GALNT2, C6orf52, AKR1B15, CCT4, BUB1B, AZIN1, C1GALT1, AQP11, CDC45,
GON7, AP4M1, APTX, ATP2B4, ANAPC13, ARHGAP6, BBS9, ANAPC7, ANKRD13A, CDYL2, CALCOCO1, BDH2, ANKRD19P, ATP7A, C11orf68, CCDC22, ARFGEF3, BTBD3, CCNO, CDK15, ADAM11, RTL10, DEMA1, CCDC15, CACUL1,
BFSP1, ANKRD30BL, ACTR6, ALDH4A1, BBX, CCDC83, ANKRD13B, ARL6, C8orf34, C22orf39, ATP1A1-AS1, CALM2, C11orf71, CFAP65, ALKBH4, DMAC2, ALOX12, BCL9, ACTR1A, ATG4B, BCL2L10, AGAP11, CDC14B, LTAP1, BCKDK,
AJM1, ARV1, CENPC, C1orf122, BORA, AMN1, CCDC137, FMC1, ATG2B, CDC25B, BCKDHA, CLMB, ANKMY2, CBX3P2, ABCC1, ATP6V1F, AMZ2P1, ABCB9, CDADC1, ANGPT1, CDKL2, CERKL, C17orf100, CFAP45, KASH5,
AKAP12, C17orf107, PAXX, ARL2BP, ADAM23, ATF5, CD34, AP3B2, ACTG1, CEP95, BCL2L13, TEDC2, C12orf42, CA3, CFH, AVEN, BAZ2B, ANO6, CASP7, BIVM, MAPDA, FAM241A, CCDC122, ARID1B, ARMC9,
ATG10, BOD1L1, SHFL, ARL6IP1, APOBEC3C, CENPI, CD109, APOLD1, AKAP7, DNAAF19, BAP1, C1orf35, AFAP1L1, REX1BD, ARHGAP31, BBS7, BTBD8, BZW2, CA13, C8orf33, B3GNT2, DIPK2A, ABCB7, ATAD5, BCAP29,
ADAMTS6, BUD31, APOBEC3B, CENPV, AMACR, CCDC77, FAAP100, AIG1, ATP6V1A, ALG2, ACO2, CBLL1, CDC42SE2, BAIAP2, BBOF1, B3GNT4, APEX2, ATXN2L, ACD, ACOX1, COQ8B, ACSM3, BANP, ARMH4, ANKRD18B,
CDK5R1, AGBL2, TMEM266, ADAMTS8, ABL1, MOSMO, BMS1, ACAD8, B4GALT3, AMIGO3, ANGPT2, ARMC3, CEBPA, ASB16-AS1, C3orf80, CACNB1, ACTB, CDC6, ANGEL1, CDKN2A, ABCE1, BRI3BP, BCAR1, ARHGEF10, BNIP1,
CEP170, CALD1, CDC42EP1, AMPD2, ADPRM, B4GALT5, AGO2, BEST4, CC2D2B, BMP8A, CENPL, ATAD2, ACCS, CDKN1C, CEBPD, C21orf58, ADCY3, GRK3, FSAF1, BCL2, ACER2, C4orf36, RUSF1, BSG, CENPH,
BIK, CCDC85A, ACVR2A, ANO4, ADGRE5, CEP192, CD55, AP2A2, ARPC5L, ATF6B, AKT2, BKGD, CEP19, ACADM, CASP3, ARHGEF40, ARHGEF2, CENPW, CADM1, ANAPC5, ABHD14A, C19orf12, ADAMTS20, CCDC81, BCL3,
ARHGAP1, AVPR1A, AJUBA, ATP5PD, CA5BP1, ABCG4, CADM2, CCR10, ACAT2, BCL7C, CD14, CCDC74A, VMA22, ACOT12, BPTF, ANKZF1, BARD1, ANKLE1, ARSJ, C9orf72, ARID3A, C4orf51, AP1AR, CBR3, ABHD10,
BMP2, BNIP3, ACER3, ATOX1, CCPG1, AP1S1, C2CD2, CADPS, C11orf58, C3orf18, CCNB2, ANKEF1, ATP5IF1, ARHGAP4, CCS, CCNB1IP1, ALDH18A1, ASGR1, C8orf58, ABCA11P, ATXN1L, CBARP, ATP5F1D, ARRDC2, CCDC148,
MAIP1, CFAP97, BMP2K, CCDC110, ATP11A, BRINP2, CD302, CETN3, ASXL3, CCDC175, CDC34, CCDC9, ALDH1A3, CCDC40, BCL7B, SLIRP-OT1, BHLHE22, ADRB2, CCDC180, BEND6, ADSS2, PIERCE1, IHO1, TIMM29, ACAP3,
ALCAM, CFAP299, HIKESHI, CFAP90, ANKAR, CAPN1, ANKHD1, BRK1, BRD9, CENPU, CDC42EP5, ABHD8, ABCA6, AP5Z1, CDHR2, C1orf74, CELF1, CAPN10, BDNF, ARCN1, AK5, C5orf22, CCNE2, APOC1, AKT1S1,
BEND3, BTBD19, ADGRV1, BIRC5, CACNB4, AKIP1, ADI1, CCNG2, CEP57, ACOT4, AKAP1, CALR3, ARTN, PEAK3, BLOC1S2, BUB3, NOCT, ANKS3, C22orf15, CAND1, ABHD17B, C12orf60, AGO4, APOD, BLOC1S5-TXNDC5,
BIRC3, CASP10, BRF2, BBIP1, RIMOC1, ACADVL, BRAT1, C9orf78, ALG5, ABCF3, EPCIP-AS1, CAPS2, CDIPT, BRWD3, ANO8, YJU2B, CFAP69, ATG101, SVBP, BMPR1B, ARL3, ABHD12B, ADAM33, CDKN2AIP, ADAMTS10,
ATP6V0B, AKIRIN2, ATL1, ATP6V0E1, AOX1, CAMK1D, TLE5, BCAM, ATPAF1, ADSS1, ANGPTL1, GOLM2, CFDP1, ATOH7, CFAP206, ADAMTSL4, ANXA4, CDON, CANT1, CDKN2B-AS1, DNAI7, BMI1, APBA1, AIFM3, CCNK,
C2orf42, BEX1, CASC15, APOA5, ARSB, AIMP1, C2orf68, AZIN2, CCDC18, ADAM22, BORCS7, ANKRD6, ABHD12, CCDC178, LINC01621, ARMC6, EPOP, CDK16, ZNF22-AS1, CARM1, ABCA3, C1QTNF2, B2M, BEX5, CATSPERT,
BOLL, CASP8AP2, CARD16, ARL9, ATP10D, ANKRD33B, AGRN, AFG3L1P, CCNT1, ALG10, ARL15, AKIRIN1, CDCA3, AP1S3, AFF2, ADAM32, ASCC1, ARF1, CENPM, APAF1, CD46, CARINH, CEBPB, LINC02872, CCM2,
BTF3L4, CDC23, ACTR5, NKAPD1, CCDC144BP, ARSA, AURKC, C11orf24, C1D, CAMK2N1, AGTRAP, IRX2-DT, ATG7, CDKN2D, CDC25C, AFF4, ACTR3C, ARHGAP21, CCDC39, ADAT3, CADPS2, BICD2, HDIP1, AGO1, ACTR2,
CAMLG, AP3D1, ARNT2, SPMIP4, ARF3, ANKRD33, ABHD13, GET3, CASZ1, CFAP20DC, ASCC2, COXFA4L3, TRIR, AHCYL1, COQ8A, AGBL3, ARHGAP19, ANXA7, AGTR1, ANTXR2, ADH5, BBS10, CD44, BTN3A1, CASP6,
ACP3, CADM4, ATP5PF, CENPBD1P, ANKRD18A, ACAP2, ASAP3, ACP6, BAG3, ILRUN, ADCY4, AK2, LINC02908, BACE1, AK4, ABCA1, CFAP300, AP2S1, ARPC3, CCDC117, AIFM2, CENPP, BLVRB, BMPR1A, ANKRD9,
CCDC106, ABI2, BMP1, ABHD17A, B3GALT2, BRI3, LINC02897, CFAP58, ATRIP, CD99L2, ADGRA2, AMOTL1, CBFB, BSDC1, ALPL, ATF3, BAG4, ACBD3, AKR7A2, ASPHD1, CEP120, CC2D2A, C17orf58, CACYBP, AMD1,
ARFGAP2, BOK, ACTMAP, CCDC57, UQCC4, CCNYL1, ATP6V0A2, C19orf48P, AP1S2, ADAMTS2, ABRACL, ANKRD20A5P, ARID3C, ABCD3, ABCD2, CCT6B, AEN, CHLSN, ATF7IP, ALKBH1, ATG5, BHLHE40, BDP1, CCDC146, APOOL,
CCDC126, CACNB2, CALCB, CEPT1, APPBP2, ZNG1B, CBX6, LINC03042, MICOS13, TMEM268, ADGRL2, CCL2, CCDC69, C1QTNF6, CFAP263, ABCD4, ADAMTS5, ARMC2, AADAT, ASTN1, CDCA7L, CCP110, ARSD, AGMO, ABCA2,
ARK2N, CARS1, ALKBH5, CCDC43, CCND1, AGTPBP1, CEP170B, C1orf159, CCDC68, BTBD7, CALR, CES2, CDK8, C8G, CCDC171, ARL5C, BOLA3, BMP4, ALDH9A1, C20orf96, ACOX3, ANAPC2, CEP85L, ADISSP, ANKRD39,
CCT2, CCAR1, ARMCX4, B9D1, ATF7, BLOC1S4, SHLD1, ATG4D, CEP126, ATRAID, ARPC4-TTLL3, BUB1, CACNA1C, CECR2, BTAF1, CASC2, RMC1, ALK, ANKRD13C, ANKRD46, B4GALT1, ANKRD34A, BCS1L, ZNG1E, CENPS,
CETN4P, CAP1, BET1, ANXA6, AMZ2, ANKFY1, BORCS7-ASMT, AGPAT3, CCNI, CDC42, ALDOC, ARHGAP33, CD82, BPHL, ANKS1B, ARPC1A, CDH2, CACTIN-AS1, ATP6V0A1, AKR1C1, BEND5, ANKRD17, ADCK5, BTN3A3, AKAP13,
BRINP1, CDC42EP3, ALDH1B1, ARMC1, CEP164, ARC, ATF7IP2, ART3, ADSL, CELSR3, ADK, ADPRH, ATG16L2, TRMO, CEP63, CDK18, APOBEC3G, ATAD3B, ARL2-SNX15, B9D2, CRYBG1, ADGRD1, ATPAF2, CAMK2N2, AATF,
BAHD1, C3orf38, CDK6, ACSS2, ADAMTS17, BDKRB2, ASAP2, CBFA2T2, C5orf52, CCDC74B, AHNAK, CAPRIN2, AANAT, C3orf36, CEBPZ, AP1G2, ATP6V1G1, ARSI, CDS1, ADRA1B, ANAPC1, C1GALT1C1, CCDC87, ADGRB3, ANAPC15,
BRD7, BHLHA9, CDK5RAP2, APC, AS3MT, BEAN1, ADGRF3, CDIN1, CAST, ANAPC16, CCDC24, CARNMT1, GRK2, NDUFAF8, CAT, CEP89, CCDC71L, CARS2, AKT1, AIRIM, ACTN2, ARMCX5, ACADL, ARMC7, CCDC150,
ASAH2B, AARS2, AHI1, ARL6IP6, C6orf132, ACSL1, ACKR4, ATP2A3, ARL13B, ADRM1, B3GNT1, APLN, BNC1, ATP10A, CDK5RAP3, CCDC149, ANGPTL2, BDNF-AS, CCDC159, C1orf52, BRMS1L, ACRBP, ATP9B, CA7, CATSPERG,
C2orf76, CFAP210, AGBL5, ATP5MJ, ADM, TRAPPC14, ATR, AUH, CDCA2, ADAMTS15, CPAP, CASP8, BCL6B, ADPRS, ADAM15, ANKRD36B, C10orf53, AVL9, BNIP2, IFTAP, C8orf44, C12orf56, ARHGAP22, ARHGEF18, BCL7A,
C8orf44-SGK3, CD9, CDK9, BLOC1S1-RDH5, C8orf48, CD72, APLP2, BCAT1, CDA, C2orf15, ATP1A1, ACTRT3, BCL2L2-PABPN1, CCDC102B, CA2, CENPQ, CEP68, ARMCX2, PRMT2IP, ARMCX3, ALKBH8, BRPF1, CADM3, BSN-DT, ADRA1A,
CAMTA1, ATP6V1H, CCNI2, C1orf56, ACAA1, SPOUT1, CBY1, ARHGEF17, ADGRB2, ARID3B, ARF6, CD2AP, LIAT1, CCDC186, CCNJ, BBC3, APOA1, CD248, AUTS2, ALG1, ABHD15, STMP1, ASB1, B4GALNT1, CELF6,
AMIGO2, METTL26, CCDC28A, BORCS6, BCAT2, BOD1, CDCP1, AGFG1, CCT5, APPL2, CCDC181, BEX4, CDC37, C18orf54, ARID1A, CASP2, APLP1, ARHGAP17, ARSK, CD164, DRC2, C18orf32, AGMAT, CDNF, CAMK1,
BTC, C2CD4D, BAHCC1, CDO1, FAM174C, CARF, BBS4, AKR7A3, BCLAF1, BCO1, BRWD1-AS1, CDK2AP1, ATXN7, CCDC13, BSN, CYREN, CENPA, ABCA5, ANKRD1, ARL6IP4, ANO5, CBR4, BCDIN3D, CASC3, AP3M2,
CCDC9B, C1RL, CDK13, AMOTL2, ALG14, BANF1, CENPO, CCDC160, ADAMTSL5, APOC1P1, BRME1, CD63, AKR1B1, ALDH7A1, C7orf57, CCDC42, ADCK1, BTBD2, BCL11B, ATP6V1D, ARMC8, BIN3, AACS, CDC26, CELSR2,
AFG3L2, C12orf57, CAGE1, ARPC2, BIN1, C1orf174, ATP1B2, CDH24, BZW1, ATN1, AVPR1B, ABI3BP, ARHGAP29, CCDC157, ARHGDIA, ACAA2, CD83, C2orf81, CALM3, POPDC1, CBLN3, CDS2, ADRA1D, ASB13, CCDC82,
B4GALNT3, BAG5, APOE, BRPF3, AMN, ABHD11, AFTPH, CCNC, ASF1A, ANKRD52, ARHGAP19-SLIT1, CARD6, ACOT13, ACO1, B4GALT6, C2CD3, CDC42BPG, CDK17, C2orf69, ARAP3, BHLHE41, CD151, CCZ1B, BCR, ASNS,
BCL2A1, ARMCX6, ASL, CALY, PRXL2C, AKAP5, SNHG32, B4GALNT2, BEX2, CDC42EP2, BRCC3, BRWD1, CCDC85B, CAPRIN1, ATP1B1, ARFRP1, AASS, SAMTOR, ABCC6P2, ANKRD40, ACHE, KYAT1, BLVRA, ALX1, ARHGAP12,
ATP13A1, ADGB, BHMT2, CEP55, BRAP, CCNH, CASK, CCDC32, ACSL6, CABYR, AGAP1, CFAP410, CFAP53, CERCAM, CAV2, ATP6V1B2, ARHGDIB, ATP5F1C, CD1D, ATP5PO, APCDD1L, ADCY9, CCND2, C4orf46, CDR2,
APCDD1, CCAR2, CAD, ADAT2, CCDC92, CCDC62, DOCK8-AS1, BAZ2A, SNHG28, APRT, CCNG1, ARG2, AUNIP, CAMSAP2, CCDC169, BROX, ATP6V1C1, C9orf85, BICD1, ABTB3, ARIH1, BDKRB1, ALS2CL, ARHGEF7, WDCP,
ADCY5, CABLES2, AKAP10, ASH2L, RAB5IF, CFAP43, AKT3, C9orf50, AXDND1, ABTB1, AUP1, ANKRD35, ERG28, ABLIM1, BAMBI, ANOS1, BMPR2, ADAM10, KNL1, CERS6, CDH13, CCDC86, AAGAB, CCSER1, CHCT1,
CDC42EP4, CCDC12, CETN2, CA11, AAMDC, C14orf39, CFAP20, ATP6V0C, BCHE, ALKBH7, ATP6V0CP3, CDCA7, ARHGAP24, BRCA1, CCDC63, ANKRD49, CCT6A2P, ANKRD18DP, ATP6AP1, ANAPC4, ACTL10, BFAR, APBB1, B4GALT7, ARID4B,
ANKH, CEP41, APOBEC3D, AGK, JHY, ANKS1A, ATP5F1B, AGPS, ADGRD2, ACVRL1, BBS2, CSTPP1, BLMH, ADARB1, DNAAF9, ADAMTS3, ADM2, ALOX15B, ACSS3, CCDC88A, BRD3, ABCC3, C6orf118, CABCOCO1, BTRC,
ALG8, CD2BP2, DORIP1, CACFD1, CDC7, ARHGAP18, KICS2, CDK10, CAAP1, CD200, AZI2, C11orf91, ALYREF, AASDH, ATG4C, AFF1, CCDC80, ARRDC1-AS1, INTS13, BET1L, ARFGAP1, ACVR1, ARHGEF26-AS1, BAG2, HOATZ,
AP2M1, CCSAP, CA5B, CDK4, MIR1915HG, MTRFR, ADCY8, C5orf34, AXIN1, C6orf89, ODAD2, ATXN3, CDK1, ARPC1B, CFAP61, ASXL1, ACTR1B, AHCY, AGO3, AGPAT5, ARHGEF11, S1PR3, AIMP2, CEP72, CFAP298,
AAAS, ARRDC4, ACBD4, AARS1, AKR1A1, PHAF1, CASD1, BAZ1A, CDK7, CIMIP5, ABCA8, ATP5F1A, AGBL4, CDAN1, CCDC78, AHSA2P, TMEM121B, ANXA11, BLM, CFAP95, CASKIN2, LINC02875, ALDH6A1, ADO, C11orf87,
CDK11B, ALG11, CFL1, C9orf43, ASB9, ALDH3A2, BAG1, ANKRD24, BMERB1, ACTL6A, CCNA1, CDCA4, ADGRL4, ASPH, ATP6V1G2, ANKRD36, ARRDC3, INAVA, ATAD3A, ABCD1, CDK2AP2, A2M, BLZF1, AHCTF1, ANKLE2,
ANKRD26, CAMTA2, APIP, CBLB, ANPEP, ABCF2, ACP1, CCDC47, ATP6V0E2, ARHGAP11B, AFAP1L2, ARHGAP5, ARHGAP11A, AMMECR1L, CACNB3, BRSK2, AGPAT1, CERS2, CDK19, CELF4, CFAP119, APEX1, CZIB, FAAP20, BTBD10,
BTN3A2, CCNDBP1, BUD13, BTN2A3P, ANKRD42, MEIOC, ANP32A, BTG1, ATP5MF-PTCD1, CFAP184, CBX2, CCDC138, C1orf216, AP1G1, ANAPC10, ARID5A, ANKIB1, RIOX1, ATXN7L1, CCDC127, BYSL, CCDC28B, ADNP2, AHCYL2, CBX5,
CDKN3, CACNA1D, ARHGEF39, ARMH3, ALKBH3, ARHGAP42, AARSD1, ARMCX1, BRIX1, ARPC5, ARAF, CAPNS1, CDK5RAP1, BATF3, APP, B3GAT2, C4orf33, FNDC11, ALDH2, ARFIP2, ARRB1, C7orf25, ANXA2, CBX3, CD68,
CFL1P1, FIMP1, CENPB, ANKRD50, CCDC93, RPP38-DT, BAALC-AS2, BRCA2, BTBD9, ASB7, ATP5MC1, ADHFE1, BHLHA15, VPS35L, ARL6IP5, ABCB8, HAPSTR1, C11orf96, ADD1, ATP5MG, ABHD2, BACC1, ACSS1, BRMS1, BAALC,
CDH18, C19orf53, AXL, C10orf95, ACSL4, ABL2, CDCA5, ANKRD28, ANKHD1-EIF4EBP3, ANKRD31, C5orf63, BACE2, ARL16, CPLANE1, BLOC1S5, INTS15, ARAP1, CCDC136, C1orf115, BCO2, NAXD, ARL8A, AHNAK2, CEP97, BNIP3L,
ARHGEF12, CDC40, CDC25A, ARHGEF1, DMAC2L, CARD19, LINC02913, ARL10, TEDC1, B3GALT6, CCDC142, ADCK2, CDKL4, ODR4, C8orf82, C1QBP, CDKN2C, ACTR3, TOP6BL, TMEM267, ATAD2B, ARHGEF9, ALAS1, NOPCHAP1, ARHGAP20,
ATF1, ATG13, CFAP418, ARHGEF10L, CCDC169-SOHLH2, CDKL3, BRD1, CAMKMT, CENPK, ARMC10, ANKRD54, CCDC50, BASP1, C3orf62, SPACA9, ASB8, ACAD9, CDH4, AIP, CCDC66, CC2D1A, ATP9A, STUM, BIRC6, CEND1,
CCDC7, ANXA1, AP3B1, CD276, APBA3, CAPZA2, ARHGEF26, ALDH1A2, ACE, ADNP, ANXA2R, ANLN, BTD, ABHD18, CALHM2, ATP8B3, ASB5, ACAD10, ACACA, ALS2, ALDH5A1, ARIH2OS, C2CD5, CCDC152, BOP1,
CCDC121, ADAR, AEBP2, CBL, ACOT1, FIRRM, AKAP9, CDPF1, APEH, C14orf93, ALG6, C16orf95, AXIN2, AK3, CDKN2B, ATP6AP2, ASS1, CEP44, ABCA17P, ATG4A, BID, ARHGEF28, CBX8, RTRAF, FAAP24,
ABHD4, SLF1, ALPK1, ASF1B, CABLES1, CDC42SE1, C1S, BLOC1S6, CC2D1B, BABAM2, ARID5B, MTNAP1, BMAL2, ARHGAP26, ATXN1, CERS1, CA14, C11ORF48, CEP112, YWHAH-AS1, CCDC167, BOC, CEP290, ADIRF, CAPN7,
CARD8, APH1B, BCAP31, AR, CFAP44, CAPN15, ARFGEF2, ALOXE3, ATP1B3, ATM, UQCC6, APLF, C10orf88, ALMS1, ARL1, ANGPTL4, AURKA, ACSF2, CD58, CD274, C1orf50, CENPS-CORT, ATG2A, ALG3, CDH3,
CD40, ATP7B, ADAMTS19, RNF32-DT, TWNK, ZNG1A, CAPZB, C19orf44, GPAT3, ABCB10, ARL2, CEP76, CDHR1, ATRNL1, BTN2A2, BCL10, AARD, ACBD5, CCDC170, AP1B1, ACSL3, BCL2L1, ADCY6, ARHGAP44, BOLA1,
BAK1, CFAP221, TCIM, C21orf91, CALCRL, ANGPTL5, ANGEL2, ARAP2, ARNT, ACTA2, BMS1P1, C1orf21, CCT6A, BOK-AS1, CDC5L, MYG1, ACTR8, CDCA8, WASHC3, ATXN2, B3GALT4, CCDC3, BTN1A1, CCDC25, DEUP1,
MRNIP, ATF6, ASB3, ARHGEF25, ANP32E, CACNG6, BCAR3, CALU, AP3S1, AIFM1, ACOT7, RMP64, ADCY1, ABAT, EMSY, ATRN, BCCIP, CIMIP6, CEP152, DEPP1, ATXN7L3B, CD38, ARL8B, ADH1B, C16orf86,
ATP5ME, CFAP161, CCND3, NCBP3, CD74, ADAT1, CEP83, C1orf53, CALCOCO2, ACTN4, CD160, APOL6, ASPM, ANO10, AASDHPPT, AMDHD2, ARFGEF1, CEP78, SELENOH, ARF5, ALG12, AURKB, BAD, CAPN2, ODAD1,
API5, CDK5, AGAP3, BCAS3, ADORA1, AGGF1, ANTXR1, ATG16L1, ARFGAP3, ADGRL1, ACTN3, PGCKA1, CAMK2G, CAPG, CBS, CCDC112, AVPI1, ART5, C19orf25, CDK12, CEBPG, AP4B1, C19orf47, ATP5MC2, ANKMY1,
ANXA5, ARPC4, C10orf67, PCOTH, ALAD, ASAH1, BST1, C21orf91-OT1, ZFTA, CD59, CFAP36, BABAM1, ADPGK, CCNL2, ATAD1, CCDC14, DNAAF8, BCL2L2, ABCC4, ADRA2A, ALG10B, ACSF3, AGA, ANKS6, ATP5MF,
CERS5, ACBD6, CD81, CACNA1G, APBB3, BMF, ALDH1L1, ACTR3B, BCL9L, CDKL1, AKAP11, ASTE1, ASH1L, AP1M1, VSIR, C1orf198, CBX7, ANXA3, C3orf52, ADGRG2, SPRING1, KCNJ5-AS1, ATP5F1E, CEP295, CDK5R2,
C1QL4, CDK11A, BTN2A1, CDC16, C15orf61, APMAP, CCNE1, CDKAL1, CCDC107, C1orf220, CEP57L1, MISO1, ACAD11, ASPHD2, ANKRD13D, ATP8B2, BCL2L12, ADIPOR2, ARHGAP5-AS1, CDRT15P3, BCRP3, GATD3, CEP104, ATIC, ANK3,
CDIP1, ANKRD29, CEP15, ACYP1, AKTIP, CENPN, CASS4, AP4E1, ATP6V0D1, FERRY3, CCDC85C, AKAP8L, NICOL1, CFAP68, BLCAP, CENATAC, CCNL1, ATP2A2, CEP250, CBR1, ASNSD1, BLOC1S1, ADAMTS9, ASB6, ATP1A3,
ASRGL1, KYAT3, CDK20, CAMK2D, APOO, C15orf40, ACTN1, ACVR2B, PALM2AKAP2, BRIP1, CACTIN, SPINDOC, C8orf76, AMPD3, ASIC1, ATOH8, ACOT2, DCPH1, CERS4, CAPZA1, AAK1, CECR7, ACADSB, CENPE, CCT3,
CCDC174, BICC1, C1QL1, ANKRA2, AJAP1, ATP11B, ADAMTS9-AS2, GPAT4, AMER1, AMIGO1, ABT1, CARHSP1, CCDC51, CABIN1, BMS1P4, ABCC10, CCDC8, ANKRD10, BTG3, C18ORF21, BCL11A, ATL2, ABHD5, BNC2, BTG4,
ANKRD34B, CDC20B, HROB, CDKN1A, PGGHG, B3GLCT, TSLIG2, ZNG1C, ATL3, CASP9, CD8A, CAB39, APBB2, CCDC71, C17orf75, YJU2, QNG1, VXN, CDKN2A-AS1, CCDC89, ALG9, ATXN7L2, CAPN5, B4GALT2, BCOR,
APH1A, ALOX15P1, AURKAIP1, ABCB4, AREL1, C1QTNF1, QTGAL, ANKRD12, CAMSAP1, COA8, ANKRD11, ANKRD37, CFAP276, ARFIP1, AKR1E2, ARID2, B3GNT8, ADAMTSL1, CACNA2D1, CCDC34, ANKDD1A, APBB1IP, CEP135, BECN1, CCDC6,
CDKL5, ARMC5, ACVR1B, CCDC61, CCDC38, SMIM29, AEBP1, AIDA, ARPIN-AP3S2, ASXL2, ABTB2, ADAMTS4, ADGRG6, B3GALNT1, ACY1, ATP2A1, ADAMTS7, AMBRA1, ABLIM3, BPNT1, AGPAT4, C14orf119, ARRB2, MACIR, C20orf144,
AQP9, ATP13A2, ACVR1C, CCDC59, BRD8, PAK6-AS1, ATP5MC3, AMDHD1, ACOT8, CDC42BPB, CFAP70, CAMKK2, APPL1, CD320, AMPH, ACY3, BMPER, CDR2L, CATSPER2P1, CCNF, MCUB, C16orf46, CCZ1, APOL2, AOPEP,
ARID4A, AK1, C19orf73, ARRDC1, ARL14EP, ABCB6, AQR, C6orf141, AGPAT2, ABHD3, CAV1, BBLN, CBX1, ALDH16A1, CEP131, CCDC88C, APOBEC3F, CCNJL, ATF4, ANKRD45, AP3S2, ABHD6, ANKRD27, ABCA7, BTBD6,
C1RL-AS1, BTF3, CDK14, ADAMTS16, AK8, BTBD1, BGN, BCL6, AHR, ATXN10, APOM, B3GNT9, AP2A1, ADAM17, ANG, ATE1, RBIS, CERK, CBX4, ACTC1, BICDL1, AQP3, C9orf40, CDC42BPA, BTG2,
AKAP8, C9orf163, ARGLU1, CCDC17, BRF1, ATG9A, CCDC97, LINC02817, ABI1, ADGRA3, CYBC1, ACOT9, FAM120A2P, C1R, CDT1, C6orf62, ABHD14A-ACY1, AP3M1, BCKDHB, B3GNT5, CAND2, BMAL1, C12orf71, ARL5B, ALG13,
PEX39, ATF2, ARF4, VPS50, ATG12, BCL2L11, ARPP19, ACYP2, ACADS, CACNA1A, ABHD14B, NAXE, C22orf23

Gene list: H3K4me3_fibroblast of mammary gland_hg19_2
